Organism: Homo sapiens
Source: Harmonizome dataset KEA Substrates of Kinases
Set type: kinase
Association: substrate-kinase associations from low-throughput or high-throughput phosphoproteomics data
Measurement: association by data aggregation

Genes (12):
EIF4EBP1, GLI2, CRMP1, MAPT, DPYSL2, SIAH2, TP53, H3-3A, STAT3, CARHSP1, KATNA1, DPYSL3

Gene list: DYRK2
dual-specificity tyrosine-(Y)-phosphorylation regulated kinase 2. DYRK2 belongs to a family of protein kinases whose members are presumed to be involved in cellular growth and/or development. The family is defined by structural similarity of their kinase domains and their capability to autophosphorylate on tyrosine residues. DYRK2 has demonstrated tyrosine autophosphorylation and catalyzed phosphorylation of histones H3 and H2B in vitro. Two isoforms of DYRK2 have been isolated. The predominant isoform, isoform 1, lacks a 5' terminal insert. [provided by RefSeq, Jul 2008] (NCBI Entrez Gene Database, 8445)
Link: http://www.ncbi.nlm.nih.gov/gene/8445
